# lung disease

Organism: Homo sapiens
Source: DISEASES (Jensen lab), knowledge channel; confidence from 1 to 5

A lower respiratory tract disease in which the function of the lungs is adversely affected by narrowing or blockage of the airways resulting in poor air flow, a loss of elasticity in the lungs that produces a decrease in the total volume of air that the lungs are able to hold, and clotting, scarring, or inflammation of the blood vessels that affect the ability of the lungs to take up oxygen and to release carbon dioxide.

Genes annotated directly: confidence 5, MedlinePlus (57):
TSC1, PIK3CA, NRAS, TERC, TGFB1, PTEN, DKC1, TERT, TLR3, HLA-DRB1, IRF1, CDKN2A, MUC5B, ERBB2, ABCA3, SLC34A2, DSP, KRAS, DDR2, RB1, DLEC1, ELMOD2, TSC2, RTEL1, MAP2K1,
SMARCA4, FAM13A, MICA, NF1, STN1, BRAF, PPP2R1B, EGFR, PRKN, SFTPA1, PARN, RET, ROS1, SFTPC, MAP3K8, ATP11A, HLA-DPB1, MET, RIT1, MAPT, STK11, ALK, KEAP1, TOLLIP, TINF2,
IVD, RASSF1, DPP9, SFTPA2, NRG1, TP53, AKAP13

Further genes annotated to more specific terms (34):
DPP10, DENND1B, ORMDL3, CDHR3, SMAD9, BMPR1B, ACVRL1, KCNA5, PLA2G7, SERPINA1, TTN, SAA2, MAP3K1, CFTR, IRAK3, DICER1, IGHMBP2, BMPR2, EIF2AK4, MUC7, TBX21, PTGDR, ENG, KCNK3, COL2A1,
CBLN2, CAV1, SMARCAL1, PHOX2B, CHI3L1, ADAM33, SAA1, DCTN1, NPSR1

Identifier: DOID:850
Synonyms: LUNG DISEASE, NON-SPECIFIC; lung diseases; Pulmonary Disease; pulmonary diseases
Parent terms: is a lower respiratory tract disease
Child terms with annotated genes: respiratory failure (5); pulmonary alveolar microlithiasis (1); newborn respiratory distress syndrome (2); alpha 1-antitrypsin deficiency (1); cystic fibrosis (3); obstructive lung disease (12); interstitial lung disease (29); lymphangioleiomyomatosis (2); pulmonary artery disease (1); pulmonary hypertension (10); Lung Neoplasms (29)
